Organism: Homo sapiens
Source: Harmonizome dataset TISSUES Text-mining Tissue Protein Expression Evidence Scores
Set type: tissue
Association: protein-tissue associations from automated text-mining of biomedical literature
Measurement: association by text-mining

Genes (550):
TPM1, FBF1, RPTOR, SHH, TREH, SCEL, CORT, SHKBP1, PFKM, HK1, CS, CSN1S1, TMEM132D, WNT7A, MC1R, SLC50A1, MICAL2, IDH3B, RDH11, GGA2, RMND5A, MYL12A, TTN, SLITRK1, EDARADD,
NRF1, PGGT1B, IFNG, TNNT2, PMP2, GGA1, EDA2R, TNC, LRRFIP1, MGAM, TYR, NOG, BMP4, VGLL2, WNT6, KIAA0586, GSN, BMP2, MSX2, LRRFIP2, MN1, CHD1, HOXC12, CMC1, GGA3,
IK, PIGY, VGLL1, MSX1, RBM4, PRODH, TRIM36, ELL, IDH3G, PPP1R15B, ZNF174, NOTCH1, DHTKD1, NCAM1, PYGB, PYGL, IDH3A, PYGM, RALY, C16orf82, GOT2, HOXD4, MOGAT3, TYRP1, FLG,
TAFAZZIN, MTF2, PC, MLPH, ALB, IDH2, PCDH18, WNT3A, RALGAPA1, SLC24A5, LSM4, SOBP, UFM1, OGDH, CWC15, HOXC6, PKLR, GBX1, SMAD5-AS1, TRDN, ACTA1, NOTUM, SUCLA2, RHOV, PARL,
HK3, FGF4, MOGAT2, NBPF1, FN1, PMEL, MNX1, RHBDL1, SPEF2, GPT2, WNT11, VGLL3, ITGA3, NAP1L4, FZD6, COL15A1, HHEX, MOGAT1, WNT1, SLC25A3, PLAG1, OLFML3, PHF20, KRT75, CRNN,
SDC3, LAP3, HPGDS, LRPPRC, METTL13, PYCR2, HADH, PDSS2, EDAR, PYCR3, CHRD, DNAH8, COQ2, FGF10, FABP3, XG, SEPHS1, EPHB2, EN1, SFMBT1, ITGB1, PKM, EPHB3, ADAMTS20, PCDH7,
LORICRIN, PCDH9, TLL1, ACKR1, NHLH2, EP400, EPHA4, DLL1, RAB17, PCDH17, DDX20, TCHH, HSPB8, LPL, MYLK, MYLK2, RRM2, MLST8, HOXD13, BMP7, LAPTM4B, GPT, TGM6, ADAM12, GK,
ADSL, KRTAP11-1, FBP1, RHOU, TNNT3, HSPA4, VARS1, TGFB2, TRIM37, HOXC13, ADH6, TLE3, CDH1, ACO2, KIRREL3, GAS2, ANP32A, FST, PRSS58, MITF, H1-3, SERPINB6, SPRY1, MDH2, SOSTDC1,
CAT, SDHD, GAPDH, FGF1, RAB3D, THUMPD1, OBSCN, MDH1, LDLRAD4, BMPER, SELENON, PCDH10, WNT9A, DEAF1, ADAM23, MFRP, KRT15, POMC, MYL2, TGM5, NNT, LRRK2, CUTA, ZP2, TLE4,
HES4, SZRD1, FGF8, FGFR1, MINK1, POTEI, UBE2S, ACT, FZD10, TLE5, ADAM19, RPGRIP1L, SPRY4, POTEF, SOD2, FGF20, GDF7, GSTO1, COL14A1, PFAS, LBX1, HTR2C, RARS1, TBX4, TNFRSF19,
COQ9, DUOXA1, FOXE1, TPRG1L, DKK2, ALPI, CLEC3A, ADAM22, F2, SOX18, SAR1A, SLC45A2, HOXD11, ALPP, PINK1, UBE2K, CSRP3, CLEC2B, PSMD4, OXCT1, NPS, UBAP1, CLEC10A, SELENOW, CNTN1,
ADAM28, PAX1, WRNIP1, HOXC8, SEPSECS, LYZ, KCNK6, HES1, PON3, PNMA2, EPHA1, MRC1, AKR7A2, GYPC, NMUR2, MBNL1, FLOT2, BDH1, TWIST2, ITM2B, ACTG2, LATS1, HOXA11, PALLD, RPL13A,
PTCH1, WNT5A, ACTB, AHR, RGN, CYP1A1, INS, GSTA2, IGFBP1, G6PC1, GSTA3, CEBPB, ACTA2, SLC35B1, LGALS4, GSTA4, GSTA1, C4A, NR3C1, MYH7, GNMT, NFE2L2, GCLC, NBPF10, HEXB,
TAT, INSR, LEPROTL1, MGMT, NFIC, NFIX, FTO, BHLHE40, HNF1A, EPHX1, AGO2, NFIB, BHLHE41, NFIA, JUN, AKT1, FASN, SLC25A11, GCSH, ATIC, ARNT, EIF4EBP1, BHMT, ACOT12, MPG,
LEPROT, DEPP1, GCK, C1QTNF9, SLC30A1, ACSM3, ASXL2, FOXO1, UGT1A8, CYP3A4, CASP3, OPN3, SLC39A7, UBR2, SLC25A10, IGF1, ACTG1, PSMC6, SLC39A5, PPARA, USF2, FGF21, GSTA5, CFI, UGT1A7,
FOXM1, UGT1A10, UGT1A5, UGT1A4, ANGPTL4, TUBA1A, DHDH, UGT1A9, TOP1, NFE2L1, KAT6A, CYP1A2, SREBF1, MTOR, EBP, PCK2, PCK1, PPARGC1A, IRS2, UGT1A1, PPP1R3C, CREB3L3, TRPC1, ABCD3, UGT1A3,
GCLM, JAK2, MAPK8, GSS, FOXP2, CDSN, CREB1, IGFBP3, G6PC3, PRDX5, CPT2, UBR1, MBL2, PRDX3, ESD, DNPH1, DUSP4, FOS, TERF2, SGCD, IRS1, SGK3, RETNLB, CYP2B6, RPS6,
MAVS, HNF4A, PFKFB2, SLC39A8, SLC39A14, NF1, PARP1, SPX, STAT3, TIMELESS, ZHX2, CTRL, MAP2K1, MYBPC3, TEF, MYO6, CALM3, CALM2, NALF2, CALM1, EGR1, STIM1, HDAC3, MGLL, USF1,
MYLK3, CD36, LGALS3BP, ESR1, DECR1, SOCS2, ZFP36, AK1, KEAP1, STAT5B, NUPR1, COIL, CPT1A, INSIG1, WNT3, ARG2, HTR1B, CEBPD, CARM1, EPHA5, ABCB4, PYCR1, MTRR, CD4, GHR,
DNASE1, KSR1, FGFR2, PRKN, PCDH8, CRAT, PAF1, ATP6V0A2, RAD21, BMP5, ITGA2, MFN2, A2M, HHAT, ASIC2, GBX2, CAPNS1, ADAM9, SELENOS, GAS1, PCDH11Y, ART1, USH2A, SQLE, HNRNPU,
TNF, FSCN1, MTAP, LMX1A, HPX, PCSK2, EXT1, PCDH11X, SLC3A2, MMP10, EPHA3, EPHA7, GADD45G, SEMA6C, PRDM1, CHD4, SLURP1, MYO5A, ZFPM1, ATP5PO, PHF12, SEMA4D, CCNG1, CRYZ, DDX19B,
H6PD, G6PD, CA2, IGLV2-8, APBB1, NIT1, SIX5, S100A10, ZFY, FMN1, BOC, MAPK9, PDE3B, SERPINA6, DLK1, EDN3, PRLR, TRAF2, PCSK1, MANBA, SDS, CADM1, DCC, FGA, MUC3A

Gene set: wing
1: One of the movable feathered or membranous paired appendages by means of which a bird, bat, or insect is able to fly; also: such an appendage even though rudimentary if possessed by an animal belonging to a group characterized by the power of flight. 2: Any of various anatomical structures especially of a flying fish or flying lemur providing means of limited flight. (BRENDA Tissue and Enzyme Source Ontology, BTO_0001463)
